Organism: Homo sapiens
Source: Orphanet rare diseases and associated genes

Associated genes (1):
- NR1H4 (nuclear receptor subfamily 1 group H member 4): disease-causing germline mutation(s) (loss of function), PMID:26888176

Disease: Progressive familial intrahepatic cholestasis type 5
Identifier: ORPHA:480476
Parent terms: is a Progressive familial intrahepatic cholestasis
